# organism development variant WBPhenotype:0000531

Organism: Caenorhabditis elegans
Source: WormEnrichr library Phenotypes WormBase 2018
Set type: genes associated with a phenotype

Genes (520):
R08E3.3, wwp-1, mrt-2, tftc-5, sqt-1, C45G9.9, zyg-9, nhr-61, C35D10.1, mre-11, sdz-23, C35D10.5, col-48, fmi-1, lin-39, par-5, vps-32.1, srz-80, clec-155, utp-11, K06B9.2, epi-1, B0280.6, dpy-27, rpsa-1,
apr-1, akt-1, C05D2.8, let-363, fog-3, ogt-1, vab-1, mrpl-21, lias-1, rilp-1, rnp-4, B0361.3, ist-1, pie-1, pan-1, ZK1058.9, mab-21, ntl-9, R07E5.11, lrp-1, unc-6, C45G9.10, tra-2, morc-1, unc-93,
xbx-5, C35D10.10, gtnt-49, rars-1, snfc-5, egl-15, F56C9.8, pqn-29, pars-1, srb-8, unc-130, C45G9.4, F59A2.5, mec-9, depd-5, yju-2, moc-6, rnr-2, amx-1, unc-62, clec-152, cct-5, ten-1, F59F5.3, magu-2,
let-502, mel-28, rpl-37.2, ced-4, clpf-1, hira-1, afd-1, ddr-2, egl-18, hmp-2, F48E8.3, atp-3, nhr-6, mcm-5, ftn-2, clec-154, F26A1.6, atn-1, daf-4, F56C9.3, ego-1, aph-1, F59A2.2, nifk-1, pha-4,
mtm-3, C14B1.3, sike-1, hach-1, paa-1, plc-1, tif-1A, clec-78, lin-35, daf-41, cye-1, pot-1, mom-1, pcf-11, F35H12.5, R02F2.8, alkb-8, lag-1, nssp-29, nex-1, vtip-1, C46F11.5, xbp-1, ver-4, kin-19,
rplp-2.1, T20B12.5, lin-7, dhs-9, adm-4, hlh-8, his-69, rad-51, asb-1, mex-6, bar-1, F56D2.2, rrp-8, lcmt-1, vps-24, rps-14, F37A8.2, pup-2, gro-1, mes-1, itr-1, unc-73, lron-5, emb-5, bli-2,
dpy-10, F26A1.9, thoc-5, cyc-1, Y54G11A.17, hsp-75, hsf-1, Y64G10A.7, dab-1, mom-5, mdt-11, ulp-1, C34C12.8, R144.3, lag-2, ckb-3, mml-1, ugt-62, ipp-5, kin-30, icd-1, mog-3, C27F2.4, ula-1, pdcd-2,
sma-2, tir-1, pry-1, dsl-7, sip-1, B0280.9, unc-40, lam-1, pos-1, Y18H1A.9, rbm-26, cri-3, F54D5.5, dph-1, cnnm-5, pph-6, tmem-131, gop-2, T14B4.19, gap-2, cdc-25.1, hmg-4, arcp-1, daf-18, glh-1,
mrps-34, T20B12.3, rad-50, nid-1, msi-1, irg-7, max-1, mlc-3, ceh-43, kin-15, glrx-21, H14A12.3, syx-16, unc-119, nuo-4, dpy-2, C46F11.4, egas-3, vab-19, smo-1, mmab-1, ikb-1, hpd-1, gars-1, sel-7,
sqst-5, efn-4, lin-25, pop-1, flor-1, T20F5.6, C36A4.4, rol-3, D1044.6, exos-9, ptp-3, ppm-2, lin-44, mex-3, atp-2, ksr-1, lsm-7, mog-4, ccdc-55, set-2, lab-2, brc-1, pdi-2, tig-2, smc-4,
spr-3, dsl-3, unc-52, daf-2, ndab-2, gex-5, B0252.1, F35G12.7, kin-9, C35D10.12, egl-27, mek-2, hsp-16.1, ztf-8, cpb-2, npr-15, dao-3, F46F2.4, rme-2, acy-3, ins-17, F09F7.5, mex-5, hsp-16.11, bra-1,
fkb-4, oma-2, lars-1, tbx-2, cgh-1, sos-1, fipr-18, mog-5, let-355, mei-2, dpy-7, sur-2, cid-1, rbr-2, sod-1, spn-4, F14E5.2, F11D5.5, che-3, sel-9, R02F2.7, ucr-1, C35D10.7, F26A1.8, skn-1,
F56D2.3, kin-23, R02F2.1, hda-1, clr-1, unc-53, slc-25A42, par-3, szy-2, dpy-22, rpc-2, daf-9, tbp-1, ZK418.13, vps-20, M117.3, daf-12, ZC155.4, W06F12.3, R07E5.7, F34D10.4, npp-9, tbb-2, rpl-37.1, R151.1,
C45B2.10, C35D10.6, R31.2, pak-1, cfim-1, dcn-1, gop-3, T15B12.2, Y69E1A.3, gld-1, trd-1, sorf-2, plx-1, C27F2.10, prx-5, sma-6, pal-1, K10D2.5, aph-2, cdk-12, F22G12.4, nrde-1, Y44F5A.1, tost-1, sumv-1,
nonu-1, bug-1, dpy-8, B0198.3, rpb-8, mpk-1, emb-8, btb-19, nspg-6, sel-10, sra-6, sem-4, mig-5, R10E4.9, ver-2, F37C12.14, par-2, K01A11.1, srb-9, fum-1, B0284.3, F08F8.10, pat-3, mrpl-16, lin-29,
mua-3, B0393.5, mdf-1, spot-1, abt-2, crb-1, lin-3, pfd-5, eor-2, daf-11, sax-3, daf-14, ykt-6, sax-2, metl-6, T25B9.5, git-1, C54C6.11, rps-12, snpc-3.4, metl-18, sdz-19, vps-36, odr-1, rpb-2,
mrps-18C, K04G7.1, hse-5, vps-28, tag-243, F26A1.14, did-2, ZK418.5, F37C12.10, Y47G6A.5, Y54E10BL.1, scd-1, grl-22, vps-4, Y57E12AL.3, sel-12, syf-2, rgl-1, hmgr-1, che-2, T20B12.7, hmg-1.2, pros-1, bec-1, T24C12.4,
C34C12.2, pdi-1, scd-2, rps-21, rop-1, W03A5.1, lam-2, spd-2, spr-1, ZK418.7, egas-4, C16C10.1, ets-6, gldi-11, soc-2, klp-6, prp-19, gskl-2, lin-37, Y92H12BL.1, ndus-8, par-6, sel-8, D1044.5, ttx-3,
zhit-2, psd-1, lin-40, osm-6, cav-1, dsl-6, akap-17A, T04A8.7, B0361.9, wdr-48, atrn-1, sur-6, cpb-3, pnk-1, sup-17, sli-1, fipr-19, R07E5.19, osm-1, nhr-9, sem-5, lgc-50, evl-14, unc-79, pitp-1,
F26A1.1, ckb-2, lin-12, let-60, arx-6, F35G12.5, dsl-5, Y82E9BL.2, lam-3, cox-5B, pax-3, sftb-1, mom-2, M01F1.8, cdf-1, vps-25, gpa-5, fkh-5, let-756, fem-1, hpr-17, Y38H6C.20, R02F2.5, rpl-6, C35D10.8,
mup-4, efn-3, mel-11, wip-1, cki-1, gsk-3, dbl-1, chk-1, rpl-3, F37C12.21, old-1, sop-2, F54D8.6, dsh-2, toc-1, ckb-1, R10E4.3, gldi-5, emb-30, vps-22
